iron ion export across plasma membrane (GO:1903988)
Mus musculus, miEAA, GO Annotations indirect mature

microRNAs (1):
- mmu-miR-124-3p
